ELND007
Homo sapiens, Probes & Drugs

Targets (6):
- APH1A (aph-1A gamma-secretase subunit): biochemical pActivity 9.38
- APH1B (aph-1B gamma-secretase subunit): biochemical pActivity 9.38
- NCSTN (nicastrin): biochemical pActivity 9.38
- PSEN1 (presenilin 1): biochemical pActivity 9.38
- PSEN2 (presenilin 2): biochemical pActivity 9.38
- PSENEN (presenilin enhancer, gamma-secretase subunit): biochemical pActivity 9.38
